Organism: Mus musculus
Source: miEAA, miRBase Seed family mature

microRNAs (1):
- mmu-miR-6905-3p

microRNA set: AAUAACC
